# DOPAMINE

Organism: Homo sapiens
Source: Probes & Drugs

Targets (62):
- TAAR1 (trace amine associated receptor 1): biochemical pActivity 6.37; cellular pActivity 5.77
- HTR7 (5-hydroxytryptamine receptor 7): negative allosteric modulator; biochemical pActivity 6.26
- HTR1A (5-hydroxytryptamine receptor 1A): negative allosteric modulator; biochemical pActivity 5.3
- OPRK1 (opioid receptor kappa 1): biochemical pActivity 5.52
- HSD17B10 (hydroxysteroid 17-beta dehydrogenase 10): biochemical pActivity 4.8
- ADCY8 (adenylate cyclase 8): biochemical pActivity 5.46
- DRD2 (dopamine receptor D2): agonist; biochemical pActivity 5.95; cellular pActivity 6.96
- HTR5BP (5-hydroxytryptamine receptor 5B, pseudogene): biochemical pActivity 6.0
- OPRD1 (opioid receptor delta 1): biochemical pActivity 5.52
- PTGS1 (prostaglandin-endoperoxide synthase 1): biochemical pActivity 6.14
- APEX1 (apurinic/apyrimidinic endodeoxyribonuclease 1): biochemical pActivity 4.55
- ADRB2 (adrenoceptor beta 2): biochemical pActivity 4.19; cellular pActivity 4.21
- HTR3A (5-hydroxytryptamine receptor 3A): negative allosteric modulator
- PMP22 (peripheral myelin protein 22): biochemical pActivity 4.12
- ADRA1B (adrenoceptor alpha 1B): biochemical pActivity 5.6
- HTR3B (5-hydroxytryptamine receptor 3B): negative allosteric modulator
- MTNR1A (melatonin receptor 1A): cellular pActivity 5.15
- MAPT (microtubule associated protein tau): biochemical pActivity 5.82
- GAA (alpha glucosidase): biochemical pActivity 5.7
- ADRA2A (adrenoceptor alpha 2A): biochemical pActivity 7.24
- OPRM1 (opioid receptor mu 1): biochemical pActivity 5.52
- M18AAP: biochemical pActivity 5.7
- SNCA (synuclein alpha): biochemical pActivity 6.28; cellular pActivity 5.15
- HIF1A (hypoxia inducible factor 1 subunit alpha): biochemical pActivity 5.0
- ADCY6 (adenylate cyclase 6): biochemical pActivity 5.46
- RECQL (RecQ like helicase): biochemical pActivity 5.45
- MTNR1B (melatonin receptor 1B): cellular pActivity 5.04
- SOD1 (superoxide dismutase 1): inhibitor
- ADRA1D (adrenoceptor alpha 1D): biochemical pActivity 5.6
- ALDH1A1 (aldehyde dehydrogenase 1 family member A1): biochemical pActivity 4.5
- DRD1 (dopamine receptor D1): agonist; biochemical pActivity 4.95; cellular pActivity 6.9
- HTR5A (5-hydroxytryptamine receptor 5A): biochemical pActivity 6.0
- ADRB1 (adrenoceptor beta 1): agonist; biochemical pActivity 5.0; drug target
- GFER (growth factor, augmenter of liver regeneration): biochemical pActivity 5.85
- THPO (thrombopoietin): biochemical pActivity 5.5
- SLC6A4 (solute carrier family 6 member 4): inhibitor; biochemical pActivity 5.6
- DRD3 (dopamine receptor D3): agonist; biochemical pActivity 6.85; cellular pActivity 8.2
- ADRA1A (adrenoceptor alpha 1A): biochemical pActivity 5.6
- DRD4 (dopamine receptor D4): agonist; biochemical pActivity 7.6; cellular pActivity 7.96
- TDP1 (tyrosyl-DNA phosphodiesterase 1): biochemical pActivity 6.35
- ADCY4 (adenylate cyclase 4): biochemical pActivity 5.46
- KDM4E (lysine demethylase 4E): biochemical pActivity 4.88
- BLM (BLM RecQ like helicase): biochemical pActivity 6.0
- TGR: biochemical pActivity 4.85
- SLC6A3 (solute carrier family 6 member 3): inducer; biochemical pActivity 6.11; cellular pActivity 5.46
- ADCY3 (adenylate cyclase 3): biochemical pActivity 5.46
- MAPK1 (mitogen-activated protein kinase 1): biochemical pActivity 4.62
- ADRA2B (adrenoceptor alpha 2B): biochemical pActivity 7.24
- TP53 (tumor protein p53): biochemical pActivity 4.9
- DRD5 (dopamine receptor D5): biochemical pActivity 7.82
- FBXO3 (F-box protein 3): biochemical pActivity 5.2
- ADCY2 (adenylate cyclase 2): biochemical pActivity 5.46
- ADCY1 (adenylate cyclase 1): biochemical pActivity 5.46
- SLC6A2 (solute carrier family 6 member 2): inhibitor; biochemical pActivity 5.05; cellular pActivity 6.44
- SLC22A3 (solute carrier family 22 member 3): cellular pActivity 4.21
- ADRA2C (adrenoceptor alpha 2C): biochemical pActivity 7.24
- ARPP19 (cAMP regulated phosphoprotein 19): biochemical pActivity 5.46
- ADORA2B (adenosine A2b receptor): biochemical pActivity 6.01
- ADCY5 (adenylate cyclase 5): biochemical pActivity 5.46
- LMNA (lamin A/C): biochemical pActivity 5.25
- FFP: biochemical pActivity 4.3
- MTOR (mechanistic target of rapamycin kinase): cellular pActivity 4.61
